microRNA set: reproductive structure development (GO:0048608)
Species: Mus musculus
Database: miEAA, GO Annotations indirect mature

microRNAs (33):
mmu-miR-669h-3p, mmu-miR-448-3p, mmu-miR-338-3p, mmu-miR-544-3p, mmu-miR-675-3p, mmu-miR-344e-3p, mmu-miR-3089-5p, mmu-miR-5126, mmu-miR-541-5p, mmu-miR-511-3p, mmu-miR-181a-5p, mmu-miR-494-3p, mmu-miR-669j, mmu-miR-466p-3p, mmu-miR-1954, mmu-miR-369-3p, mmu-miR-124-3p, mmu-miR-136-5p, mmu-miR-344d-3p, mmu-miR-466q, mmu-miR-410-3p, mmu-miR-124-5p, mmu-miR-24-3p, mmu-miR-669i, mmu-miR-669k-3p,
mmu-miR-466c-3p, mmu-miR-503-5p, mmu-miR-1195, mmu-miR-758-3p, mmu-miR-1199-5p, mmu-miR-466b-3p, mmu-miR-374b-5p, mmu-miR-375-3p
